GRHL1 (grainyhead like transcription factor 1)
Homo sapiens, ChEA3 tissue library, prostate

Content: genes co-expressed with the factor in samples of this tissue

Co-expressed genes (300):
RP11-314N13.10, GRHL3, NECTIN4, TMPRSS4, EPHX3, CLCA4, DUOX2, DHRS9, MXD1, ELF3, ZNF750, NCCRP1, KRT23, CXCL17, SDCBP2, APOBEC3A, TGM5, CEACAM5, MYZAP, DUOXA1, FOXI2, FA2H, VGLL1, KLF5, SGPP2,
KRT17P1, MUC4, TACSTD2, CEACAM6, DENND2C, AC069513.1, WFDC2, CYP4F11, CEACAM1, KRT13, GALNT5, MAP3K8, NR1D1, CAPN14, LIPH, GABRR2, MUC20, DUOXA2, PTPRH, TTC9, MACC1, RNF39, MUC20P1, PRDM1, RNASE7,
ZBTB7C, GPX2, DTX4, PIK3IP1, APOL1, MYO5B, KPNA7, KRT4, TMPRSS11D, KRT17P2, CLDN4, TPSP2, RHCG, FOXQ1, KRT16P3, SERPINB3, DEFB1, OVOL1, CEACAM7, PIM1, KRT78, GABRP, TRIM31, IL1R2, VILL,
B3GNT8, RASSF5, SMCO2, CYP2AB1P, GAREM1, DUSP5, HLA-G, PGLYRP3, NEURL3, TMPRSS11A, ADGRF1, B4GALNT3, AC011513.3, PADI1, CYP2B7P, EPS8L1, ADM, PRSS22, RAB11FIP1, SESTD1, MUC21, C3orf52, GGT6, RAPGEFL1, PSTPIP2,
CASP1P2, SMIM5, INPP1, HCG4B, IRAK2, PLAAT2, PELI1, CLIC6, SPRR3, PPP4R4, IRF2, MAST4, DUOX1, GRB7, CRYBG2, ETS2, GCOM1, GPRC5A, B3GNT3, SMAD3, HCAR3, KLK10, AC015688.3, GABRE, DNAJC19P3,
HCG4P11, LYST, SPRR2G, KCNK1, SULT2B1, AKR1C1, GCSAM, DSG4, ARRDC2, DAPP1, ALOX12, SLC26A9, RNF183, IFNGR2, AKR1C2, BMP2, ELF1, SCGB1A1, HCG4P8, AC005626.3, ANKRD22, ABI1, KRTAP3-1, RHOV, PPP1R15A,
SLC20A2, S100P, WHAMM, CD55, RNF223, RESF1, GLRXP3, SLC14A1, SRPX2, TJP2, SCGB3A1, HBEGF, ECM1, HES1, GARIN4, HK2P1, SERPINB1, KLF4, RARB, SLC25A47P1, ETV6, ADGRF4, ZSWIM6, TNFAIP3, IKZF2,
CYP4F12, FHIP1A, PLEKHG6, ANXA1, BHLHE40, CXCL16, TGM7, AMPD3, LAYN, CLDN1, CAPN8, LCN1P1, IER5, TIAM1, KDM7A, ITGB8, REV1, MAB21L4, CDCA4P2, EGR4, FAM110C, IL7, CYP2A6, GLUL, MPZL2,
TMEM238L, PGCKA1, KRT16P1, GCNT3, TBC1D3D, LYPD3, HSPA6, KLF3, ITGA2, MTCO1P40, CYP24A1, TNFRSF21, ZDHHC13, AC234582.2, BCL2, FUT3, PDLIM4, GADD45A, SMURF1, TMBIM1, GBP2, DEDD2, GJB4, TTC22, BICD1P1,
IFFO2, SALL3, RPTN, FRMD4B, MTSS1, KRT19P1, IRF6, LCN2, EVX2, CH17-431G21.1, FOXN1, SLK, IL20, NPAS2, RP11-385D13.1, EDN1, OR2A3P, LURAP1L, BACH2, MTUS1, ARHGAP21, DHRS3, NCOA3, SOX7, FBXW10B,
RUNX2, ARAP2, CARD17P, ITSN2, RIPK4, GSDMC, HAS2, B3GNT7, HIVEP2, HAPLN3, GATA3, RTP4, RARRES1, KRT16P2, GTF2IRD1, PUS10, LRRC8A, TMEM92, TBC1D3C, MORC3, USP53, RP13-104F24.3, NLRP7, INSYN1, CLCF1,
GNA15, NLGN4Y, TBC1D3E, SAT1, TGIF1, LY6D, RDH13, NONOP2, TMEM51, SLC9C1, LIPM, THRB, ZNF165, CYP3A5, AC013444.1, ADAMTS9, GCLM, TJP3, EMP1, AMN, CD7, TRAF6, GBP4, CD59, LRRC1
